Organism: Homo sapiens
Source: miEAA, miRPathDB GO Biological process mature

microRNAs (2):
- hsa-miR-32-5p
- hsa-miR-92b-3p

microRNA set: negative regulation of pathway-restricted SMAD protein phosphorylation
